increased cellular protein aggregate level
Schizosaccharomyces pombe, PomBase single-locus phenotype annotations

A cell phenotype observed in the vegetative growth phase of the life cycle in which the amount of protein present as aggregates of misfolded protein is greater than normal.

Identifier: FYPO:0004180
Synonyms: increased cellular protein aggregate level during vegetative growth
Parent terms: is a increased protein level during vegetative growth; is a increased protein aggregate level
Child terms with annotated genes: increased cellular protein aggregate level during cellular response to heat (2)

Genes whose perturbation gives this phenotype (10):
- nas6 (gankyrin): nas6delta (deletion, microscopy) PMID:33137104
- ctr4 (Cu(2+) transporter complex subunit Ctr4): ctr4+ (wild_type, Overexpression, Western blot assay) PMID:28191457
- pfd3 (prefoldin subunit Pfd3): pfd3delta (deletion, microscopy) PMID:33137104
- pfd1 (prefoldin subunit 1): pfd1delta (deletion, microscopy) PMID:33137104
- pfd5 (prefoldin subunit 5): pfd5delta (deletion, microscopy) PMID:33137104
- hsp104 (heat shock protein Hsp104): hsp104delta (deletion, microscopy) PMID:24936793
- pfd2 (prefoldin subunit 2): pfd2delta (deletion, microscopy) PMID:33137104
- pfd6 (prefoldin subunit 6): pfd6delta (deletion, microscopy) PMID:33137104
- pfd4 (prefoldin subunit 4): pfd4delta (deletion, microscopy) PMID:33137104
- ssa1 (heat shock protein Ssa1): ssa1delta (deletion, microscopy) PMID:24936793

Further genes annotated to more specific terms (2):
- ump1 (proteasome maturation factor Ump1)
- dcr1 (dicer)
